CTHRC1 (Homo sapiens): relations recorded in MSigDB transcription factor motif sets

CTHRC1 has its expression controlled by ETS2; FOXF2; JUN; LEF1; MEF2A; RUNX1; TCF3; TCF4; ZEB1.